Phenotype: Histiocytosis
Species: Homo sapiens
Database: Human Phenotype Ontology gene annotations
Description: An excessive number of histiocytes (tissue macrophages).
Identifier: HP:0100727
Parent terms: is a Abnormal macrophage morphology

Genes with this phenotype in their diseases (6):
- GPR35 (G protein-coupled receptor 35): Primary sclerosing cholangitis (ORPHA:171)
- SLC29A3 (solute carrier family 29 member 3): H syndrome (OMIM:602782, 4/4); H syndrome (ORPHA:168569, very frequent)
- TCF4 (transcription factor 4): Primary sclerosing cholangitis (ORPHA:171)
- SEMA4D (semaphorin 4D): Primary sclerosing cholangitis (ORPHA:171)
- IFNGR1 (interferon gamma receptor 1): immunodeficiency 27A (OMIM:209950)
- MST1 (macrophage stimulating 1): Primary sclerosing cholangitis (ORPHA:171)
